Organism: Mus musculus
Source: UniBind robust binding sites (part 3 of 4)
Method: ChIP-seq peaks with a well-placed motif match, within 1000 bases of a transcription start site; from most of the collection's experiments

Genes with a site, most supported first, continued:
Ugt1a6b, Ugt1a5, Arl4c, Cops8, Mlph, Lrrfip1, Ilkap, Hes6, Cops9, Dusp28, Agxt, Rnf152, Gm17634, ENSMUSG00000100457, Dsel, Tsn, Clasp1, Tfcp2l1, Gm23497, Epb41l5, Tmem177, Ddx18, Actr3, Gpr39, C4bp,
Pigr, Dyrk3, Eif2d, Rassf5, Ikbke, Klhdc8a, Rbbp5, 6030442K20Rik, Plekha6, Snrpe, ENSMUSG00000096712, ENSMUSG00000101955, Kdm5b, Ube2t, Ipo9, Csrp1, Camsap2, Ddx59, 9230116N13Rik, ENSMUSG00000104366, ENSMUSG00000097113, ENSMUSG00000097448, Aspm, F13b, Cfhr3,
Cfhr2, Gm37777, Glrx2, Gm29529, Rgs16, Rnasel, C230024C17Rik, Acbd6, Tor3a, ENSMUSG00000049881, Rasal2, Gm37729, Zbtb37, Gas5, Gm26224, Klhl20, Dnm3, ENSMUSG00000066752, Fmo2, Kifap3, Mettl18, Firrm, Adcy10, Ildr2, Uck2,
ENSMUSG00000102909, Apoa2, Pfdn2, Nit1, F11r, Pex19, Igsf8, Apcs, Opn3, Chml, Cep170, ENSMUSG00000102432, Adss2, Hnrnpu, Tfb2m, Cnst, Coq8a, Lin9, Nvl, Cnih4, Lbr, 1700047M11Rik, Capn8, Aida, Brox,
Taf1a, Gm37800, Hlx, Mtarc1, Mtarc2, ENSMUSG00000088562, Gm37272, Spata17, Gpatch2, Prox1, Prox1os, Hhat, Irf6, Hsd11b1, Gm38036, Gm16897, Iyd, Katna1, Ppil4, Ginm1, Gm48728, Rab32, Phactr2, Fuca2, Pex7,
Map3k5, ENSMUSG00000111447, ENSMUSG00000092051, Pde7b, Gm26577, Sgk1, E030030I06Rik, Vnn1, Enpp3, Mir6905, ENSMUSG00000112758, Ptprk, Rnf146, Gm30698, Tspyl4, Nt5dc1, Tube1, Fam229b, Traf3ip2, Gm16364, Rev3l, Traf3ip2os1, Slc60a2a, Slc16a10, Pdss2,
Prdm1, Dcbld1, Gopc, Gm47644, Man1a, Gm16998, Tbc1d32, Ccdc138, Septin10, Gm53043, P4ha1, Pla2g12b, Gm48086, Eif4ebp2, Kifbp, ENSMUSG00000105203, Dna2, Dnajc12, Gm7530, Arid5b, ENSMUSG00000111941, Tfam, Smarcb1, Chchd10, Zfp280b,
Gm35721, Slc19a1, Adarb1, Pwp2, Gm47992, ENSMUSG00000112641, Tpgs1, Arid3a, Abca7, Polr2e, Gpx4, Cirbp, Pwwp3a, Rps15, 2310011J03Rik, Uqcr11, Dot1l, Tmprss9, Lmnb2, Slc39a3, Zbtb7a, Tjp3, Mfsd12, Nfic, BC025920,
Sirt6, Ankrd24, Nfyb, Txnrd1, Appl2, ENSMUSG00000089451, Ric8b, Mterf2, ENSMUSG00000112326, Rtcb, Syn3, Gm30073, Chpt1, Amdhd1, Ccdc38, Snrpf, 4933408J17Rik, Ndufa12, 2310039L15Rik, Gm33543, Eea1, Gm34574, ENSMUSG00000112082, Gm34983, Cep290,
Tmtc3, Tmtc2, Gm15663, Gm36283, Bbs10, Nap1l1, Gm30262, Cnot2, Gm31593, ENSMUSG00000112242, Cct2, ENSMUSG00000112796, Rap1b, Saxo6, Tmbim4, ENSMUSG00000112716, ENSMUSG00000111926, Atp23, Ctdsp2, Tsfm, Gm23664, Mbd6, ENSMUSG00000092593, R3hdm2, ENSMUSG00000087163,
Rdh1, Rdh16f1, Rdh16, Rdh16f2, Baz2a, Stat2, Rnf41, Pym1, Dnajc14, Ormdl2, Sarnp, Gm31793, Selenom, Slc35e4, Ascc2, Zmat5, Uqcr10, Nipsnap1, Gas2l1, Ewsr1, Rhbdd3, Mrps24, Dbnl, Ykt6, Zmiz2,
ENSMUSG00000086839, Purb, Hus1, ENSMUSG00000085091, Etaa1, ENSMUSG00000086468, Spred2, Cep68, Gm12037, Peli1, Ehbp1, Tmem17, ENSMUSG00000077621, B3gnt2, Ahsa2, 1700030C12Rik, Gm47279, Fancl, Mpg, Nprl3, Stk10, Efcab9, ENSMUSG00000064577, Hmmr, Ublcp1,
Timd2, Trim7, Or2v1, Mgat1, Cnot6, Mrnip, Mgat4b, Canx, Hnrnph1, Zfp354b, Clk4, Msantd5l, Jade2, Cdkl3, Irf1, Slc22a5, Cdc42se2, Hint1, Galnt10, Gemin5, Mrpl22, Irgm2, Igtp, Zfp692, ENSMUSG00000087347,
Gm12258, Rnf187, Snap47, Jmjd4, Pld6, Med9, Med9os, Rasd1, Srebf1, Drg2, Gm45605, Mapk7, Prpsap2, Ulk2, Hs3st3b1, Cox10, ENSMUSG00000087497, Hs3st3a1, Map2k4, Slc25a35, Rangrf, Pfas, Aurkb, Snord118, Cntrob,
Trappc1, Kcnab3os, Chd3, Fxr2, Mpdu1, Mir1934, Cd68, Chrnb1, 2810408A11Rik, Neurl4, Slc16a13, Med11, Cxcl16, Zmynd15, Slc25a11, Rnf167, Pfn1, Gm12319, Kif1c, Inca1, Derl2, Mis12, Slc13a5, ENSMUSG00000086951, ENSMUSG00000084599,
Spns2, Ankfy1, Ncbp3, Ctns, Aspa, Mettl16, Mnt, Srr, Smg6, Hic1, Ovca2, Mir22, Tlcd2, Slc43a2, Pitpna, Inpp5k, Glod4, Mrm3, Gosr1, Gm45027, Ssh2, Phf12, Mir7653, Rpl23a, ENSMUSG00000065676,
Gm17235, Nlk, Ccnq, Utp6, Crlf3, Atad5, Psmd11, Rffl, Nle1, Slfn5os, ENSMUSG00000083161, Slfnlnc, Rasl10b, Heatr6, Lhx1, Myo19, Pigw, Znhit3, Brip1, Brip1os, Ints2, Tubd1, Rps6kb1, Vmp1, Ptrh2,
ENSMUSG00000098925, ENSMUSG00000105115, Rnf43, Mks1, Dynll2, Srsf1, Gm11508, Mrps23, 4930556N13Rik, Cox11, Stxbp4, Ankrd40cl, Luc7l3, Spop, Phb1, Phospho1, ENSMUSG00000085578, 4833417C18Rik, Snf8, Hoxb4, Snx11, Cbx1, Mrpl10, Lrrc46, Socs7,
Epop, ENSMUSG00000085586, ENSMUSG00000093004, Pcgf2, Pip4k2b, Mir8102, Fbxo47, Gm11630, Grb7, Med24, Wipf2, ENSMUSG00000064491, Smarce1, Klhl11, Dnajc7, Nkiras2, Stat5a, Psmc3ip, Retreg3, Tubg1, Vps25, Coa3, Cntd1, Gm11618, ENSMUSG00000076227,
ENSMUSG00000082478, G6pc1, Gm52986, Rundc1, Gm27029, Ptges3l, Ifi35, Rnd2, Tmem106a, ENSMUSG00000065944, Bloodlinc, Rundc3a, Nsf, Kansl1, Myl4, Gm22000, Strada, Kpna2, 1810010H24Rik, Pitpnc1, Cep112, Axin2, Arsg, Slc16a6, Prkar1a,
Fam20a, Abca5, Kcnj2, ENSMUSG00000087259, Cog1, Nherf1, Nup85, Mif4gd, Tsen54, Llgl2, Fbf1, Prcd, Snhg20, ENSMUSG00000088529, Mir6516, Sec14l1, ENSMUSG00000085434, Tha1, Lgals3bp, Cbx2, Rnf213, Rptor, Cep131, Tepsin, Ndufaf8,
Mrpl12, Arhgdia, ENSMUSG00000102881, Pycr1, Notum, ENSMUSG00000053613, Dcxr, Dus1l, Ccdc57, Cybc1, Rab40b, Fn3krp, Tbcd, Dtnb, Itsn2, Gm3625, Sf3b6, Ubxn2a, Gm48633, Pum2, Nbas, ENSMUSG00000113283, Ntsr2, Nol10, ENSMUSG00000114024,
Gm49326, Adam17, Gm49586, Rrm2, Trappc12, Sntg2, Tmem18, Cbll1, Prkar2b, Ccdc71l, F730043M19Rik, Polr1f, Crppa, ENSMUSG00000091007, Arl4aos, Dock4, Zfp277, Immp2l, Gm15901, Hectd1, Gm47431, Egln3, Cfl2, ENSMUSG00000113209, Psma6,
Nfkbia, Slc25a21, Ttc6, Gm527, Mis18bp1, ENSMUSG00000099250, ENSMUSG00000105145, ENSMUSG00000105398, Psma3, Daam1, D830013O20Rik, Sgpp1, AI463170, Pals1, Zfp36l1, ENSMUSG00000112545, Dcaf5, Exd2, Slc10a1, Acot3, Mideas, Zfp410, Gm47484, Abcd4, Fcf1,
Arel1, Dlst, Ift43, Ahsa1, Vipas39, ENSMUSG00000106561, ENSMUSG00000086689, Galc, Gm47439, Gm40893, Gm26839, Dglucy, Gm48771, Ccdc88c, Tc2n, Trip11, ENSMUSG00000093579, Cpsf2, Ndufb1, Rin3, Btbd7, Serpina1b, Serpina11, Gm28577, Serpina3k,
Serpina3n, Dicer1, ENSMUSG00000021101, Cyp46a1, Mir345, Wars1, Wdr25, ENSMUSG00000098709, Gm27528, Mir3071, Mir136, Hsp90aa1, Zfp839, Tecpr2, Cinp, Ankrd9, Gm48632, Cdc42bpb, Eif5, Mark3, 2810029C07Rik, 5033406O09Rik, Mir3073a, Mir3073b, Mir203,
A530016L24Rik, Cep170b, ENSMUSG00000097476, Btbd6, Tex22, Zfp386, Asb13, ENSMUSG00000053499, Heatr1, Lyst, Tbce, Psma2, Mrpl32, Yae1d1, Gm48778, Zscan12, ENSMUSG00000081191, ENSMUSG00000082396, ENSMUSG00000105014, H2ac14-ps, ENSMUSG00000105238, H2bc14, H4c11, H2bc22, H2ac22,
ENSMUSG00000106281, Zfp184, Gm11280, Abt1, H3c7, H2bc9, H2bc7, H2ac7, ENSMUSG00000105924, Hfe, H3c1, Slc17a3, Cmah, ENSMUSG00000084788, Mrs2, Dusp22, Exoc2, ENSMUSG00000056257, Serpinb9, Gm11383, Nqo2, Ripk1, Serpinb6a, Psmg4, 1700011B04Rik,
Cdyl, Gm29458, Gm46411, Riok1, Cage1, Snrnp48, Eef1e1, Smim13, ENSMUSG00000100071, Sirt5, Nol7, Gm47683, Fam8a1, Nhlrc1, Tpmt, Kdm1b, Fam120a, Ippk, Spin1, Gm32834, Gm22806, Sptlc1, Sfxn1, Thoc3, 4833439L19Rik,
Arl10, Higd2a, Nop16, Nsd1, Mxd3, F12, B4galt7, B230219D22Rik, Txndc15, Slc25a48, Fbxl21, Smad5, ENSMUSG00000098328, ENSMUSG00000098614, ENSMUSG00000098732, Hnrnpa0, Idnk, Gm48295, Gm48441, Naa35, Tut7, ENSMUSG00000114354, Gm47602, Slc35d2, Slc71a2,
Zfp708, Zfp759, Rsl1, Zfp58, Zfp729b, Zfp738, ENSMUSG00000044081, Zfp65, Srd5a1, Nsun2, ENSMUSG00000113790, Ice1, Tppp, Cep72, Pdcd6, Gm46430, Gm31219, Arb2a, Tmem161b, A230107N01Rik, Rasa1, Cox7c, ENSMUSG00000089940, Zcchc9, Fam151b,
Serinc5, Jmy, Dmgdh, Bhmt2, ENSMUSG00000114055, Tbca, Poc5, Gcnt4, ENSMUSG00000114425, Gm5086, Gm41030, Ankra2, Utp15, Tmem171, Fcho2, Ptcd2, Mrps27, Smn1, Gtf2h2, Ocln, Erbin, Trappc13, Trim23, Shld3, ENSMUSG00000042590,
Ercc8, Ndufaf2, Gpbp1, Gm15287, Map3k1, ENSMUSG00000085204, Ankrd55, Slc38a9, Plpp1, Gm41073, Itga1, Gm49395, Mrps30, ENSMUSG00000097411, 4833420G17Rik, Flnb, Abhd6, Kctd6, Acox2, Fhit, Cep15, Gm49355, Gm24578, Il3ra, Top2b,
Rarb, Gm48162, Kcnk5, Dnajc9, Anxa7, Usp54, ENSMUSG00000099966, Ndst2, Vcl, Zcchc24, Anxa11, ENSMUSG00000093034, Lrtm1, Dcp1a, Prkcd, Itih4, Nek4, Nisch, Sh3bp5, Eaf1, Mettl6, Fam25a, A930038B10Rik, Gm49034, Tspan14,
ENSMUSG00000089901, Psmc6, Styx, 4930527F14Rik, Gm41144, ENSMUSG00000115100, Tmem260, Naa30, Or5au1, Lrp10, ENSMUSG00000115767, Haus4, Mir686, Psmb5, Ppp1r3e, Zfhx2, Ap1g2, Emc9, Gmpr2, Nedd8, Dhrs1, Nop9, Cbln3, Khnyn, Pspc1,
Gjb2, Lats2, Gm49361, Spata13, ENSMUSG00000097997, ENSMUSG00000098626, Fdft1, Xkr6, Sox7, Hmbox1, Ints9, Nuggc, Adra1a, ENSMUSG00000114446, Mlnr-ps, Lpar6, Med4, Sucla2, Cpb2, Tsc22d1, 1700108F19Rik, Vwa8, Mtrf1, Wbp4, Bora,
Mzt1, Pibf1, Dis3, Klf5, Uchl3, Mir5130, Kctd12, Ipo5, Gm49031, Tm9sf2, ENSMUSG00000085615, Tmtc4, Ghr, Card6, Rictor, Osmr, Wdr70, Nup155, Lmbrd2, Skp2, Ugt3a1, Trio, Tspyl5, Vps13b, Polr2k,
Cthrc1, ENSMUSG00000084562, Oxr1, ENSMUSG00000097232, Eif3e, Eif3h, Utp23, Taf2, Deptor, Mtbp, Mrpl13, Sntb1, Tbc1d31, Fbxo32, Gm15943, Rnf139, Gm49356, A1bg, Pvt1, ENSMUSG00000098998, Asap1, Adcy8, Efr3a, Zfat, Peg13,
Gm3454, Naprt, Ccdc166, Gpaa1, Hgh1, Gm49413, Cpsf1, Vps28, Kifc2, Commd5, 1110038F14Rik, ENSMUSG00000095245, Rbfox2, ENSMUSG00000116413, Cimip4, Gm49481, Card10, Cdc42ep1, Triobp, Micall1, Polr2f, 1700088E04Rik, Pick1, Gm49486, Gtpbp1,
Sgsm3, Mrtfa, 4930483J18Rik, Ep300, ENSMUSG00000103520, ENSMUSG00000080527, L3mbtl2, Rangap1, Polr3h, Gm49502, Cenpm, Cyp2d40, Poldip3, Rnu12, Pacsin2, Tspo, Mirlet7c-2, Trabd, 1810021B22Rik, Selenoo, Tubgcp6, Dennd6b, Abcd2, Gxylt1, Prickle1,
Twf1, ENSMUSG00000095169, Ano6, Scaf11, Rapgef3, Pfkm, Senp1, ENSMUSG00000097150, Asb8, Kansl2, Rnd1, 4930578M01Rik, Bcdin3d, Racgap1, Gpd1, Cox14, Gm49495, Letmd1, ENSMUSG00000097827, Atg101, Krt18, ENSMUSG00000052414, Atf7, Hoxc10, Hoxc5,
Mir615, Zfp385a, Itga5, Crebbp, Adcy9, Hmox2, ENSMUSG00000093897, Snx29, Cpped1, Spidr, ENSMUSG00000089861, Top3b, Ppm1f, Ppil2, 2610318N02Rik, Hic2, Gm49573, Smpd4, Dgcr2, Gm20518, Ess2, Tango2, Gnb1l, Rtl10, Cdc45,
Ufd1, Hira, Mrpl40, Parl, Abcc5, Psmd2, 2510009E07Rik, Tmem41a, Senp2, Ahsg, Kng2, ENSMUSG00000116996, Gm49518, Lpp, Opa1, Gm26569, 4632428C04Rik, Cpn2, Gp5, Wdr53, Fbxo45, Rnf168, Ubxn7, Tnk2, Fyttd1,
Lrch3, Osbpl11, Snx4, Umps, Gm15829, Gm23080, Lrrc58, Nr1i2, Adprh, ENSMUSG00000097576, Gramd1c, Spice1, Phldb2, Plcxd2, Dppa2, Dzip3, Cd47, ENSMUSG00000022639, Alcam, Nxpe3, Rpl24, Gm28037, Tfg, Crybg3, Nrip1,
Gm21816, Mrpl39, Scaf4, Urb1, Eva1c, Cfap298, ENSMUSG00000116607, Synj1, Olig1, Ifnar2, A930006K02Rik, Gm49626, Gm49625, Dnajc28, Smim11, ENSMUSG00000097139, Gm49961, Cbr1, Morc3, ENSMUSG00000116927, Igsf5, Gm49948, Tmprss2, Ripk4, Scaf8,
Mpc1, Wtap, Wdr27, 1600012H06Rik, Psmb1, Tbp, Zfp54, Gm50433, Zfp760, Zfp229, Zfp820, Tnfrsf12a, Pdpk1, Ccnf, Abca3, Abca17, ENSMUSG00000095396, Eci1, Traf7, Snord60, Rab26os, Ndufb10, Msrb1, Meiob, Mrps34,
Eme2, Chtf18, Rpusd1, Pigq, Fam234a, Gm50274, Ergic1, Phf1, Ggnbp1, Hmga1, Gm49774, Nudt3, Gm49741, Rps10, Anks1, ENSMUSG00000002250, Fance, ENSMUSG00000066170, ENSMUSG00000097714, Mapk14, Kctd20, ENSMUSG00000117080, ENSMUSG00000067575, Gm36199, Tbc1d22b,
Tmem217, Tmem217b, Gm28052, Rnf8, ENSMUSG00000098374, ENSMUSG00000117376, Zfand3, Gm50019, Gm50245, ENSMUSG00000118295, Gm50455, U2af1, Sik1, Pdxk-ps, Gm26549, Akap8, Pglyrp2, Cyp4f17, Zfp799, Cyp4f41-ps, Zfp472, Zfp952, Zfp563, Zfp101, Angptl4,
Cd320, Zbtb22, Tapbp, Gm19412, Rgl2, H2-K2, Fkbpl, Gm20461, C4a, C2, Gm20547, D17H6S53E, Gm20522, Mir1894, ENSMUSG00000092368, H2-T23, H2-T10, ENSMUSG00000092277, Enpp5, Slc35b2, Slc29a1, Vegfa, Mad2l1bp, Polh, Xpo5,
Lrrc73, Ttbk1, Srf, Rrp36, Mea1, Klhdc3, Ppp2r5d, Nfya, Oard1, Lrfn2, Mocs1, Gm20540, Zfp119a, Sh3gl1, Ubxn6, Lrg1, Fem1a, Ptprs, Safb2, Safb, Nrtn, Slc25a23, Crb3, Fbxl17, Lpin2,
Smchd1, Gm18738, Spast, Fez2, Strn, Atl2, ENSMUSG00000117518, Sos1, Map4k3, ENSMUSG00000054957, Eml4, Haao, Prepl, Camkmt, Srbd1, Pigf, Cript, Socs5, Ttc7, 4833418N02Rik, Calm2, ENSMUSG00000117361, ENSMUSG00000117414, Msh2, Msh6,
Ppp1r21, Gm20939, Bambi, Map3k8, 4833419F23Rik, Gm50096, Mtpap, Svil, ENSMUSG00000117359, Mpp7, Wac, ENSMUSG00000117505, ENSMUSG00000092097, Ccny, Usp14, Rock1, Snrpd1, Abhd3, 4930563E18Rik, Gm50063, Ss18, Rnf125, Rnf138, ENSMUSG00000086287, Gm23207,
Zfp397, Zfp24, Ino80c, Rmp24, Rprd1a, Tpgs2, AW554918, Pik3c3, Wdr33, Lims2, ENSMUSG00000097413, Wdr36, Egr1, Ctnna1, ENSMUSG00000088059, Mir1949, Prob1, Wdr55, ENSMUSG00000065145, Pcdh1, Spry4, ENSMUSG00000118257, Lars1, Kcnn2, ENSMUSG00000118074,
Commd10, ENSMUSG00000117588, Cd63-ps, Csnk1g3, Chsy3, Synpo, ENSMUSG00000093026, Mir378a, Napg, Rps15-ps3, St8sia3os, Fech, Malt1, Sec11c, Chmp1b, Gm50169, Mppe1, Afg3l2, Prelid3a, Poli, Me2, Rpl17, Gm23301, Snord58b, Hdhd2,
Hsbp1l1, Mir5112, Tshz1, Gm37216, Fbxo15, Rttn, Mir6359, Tmx3, Mrpl21, Ighmbp2, Lrp5, Gm36608, ENSMUSG00000082848, ENSMUSG00000024869, Gm16312, Nudt8, 4833408A19Rik, A930001C03Rik, Ccs, Ccdc87, Slc29a2, Brms1, 4930481A15Rik, Drap1, AI837181,
Ccdc85b, Ap5b1, Rnaseh2c, Rela, Fam89b, Neat1, Snx15, Atg2a, Men1, Rasgrp2, Esrra, Gpr137, Bad, Otub1, Wdr74, Ints5, Mta2, Gm50321, Sdhaf2, Cpsf7, Tmem216, Tmem138, Cyb561a3, Dtx4, Gm4952,
Or5b94, Carnmt1, Mir1192, Tjp2, Gm9895, Ranbp6, Uhrf2, Minpp1, Gm54639, Stambpl1, Gm50239, Gm47735, Hectd2, A330032B11Rik, Marchf5, Fra10ac1, Tbc1d12, Pdlim1, Rrp12, Ankrd2, Gm16541, Cpn1, Cwf19l1, Bloc1s2, Scd1,
Gm50337, Hif1an, Lzts2, Armh3, 4930505N22Rik, Ldb1, Gm50306, Cuedc2, Slc68a1, Gm6967, As3mt, Sh3pxd2a, Gsto1, Gsto2, Dusp5, Acsl5, Zdhhc6, Vti1a, Casp7, 4930449E18Rik, Atrnl1, Shtn1, ENSMUSG00000043623, Fam204a, Sfxn4,
Prdx3, Grk5, Nmt2, Suv39h2, Prpf18, Nudt5, Cdc123, Taf3, ENSMUSG00000103570, Atp5f1c, Kin, Itih2, Il15ra, Mindy3, Pter, Trdmt1, Mir7655, Mllt10, Dnajc1, Msrb2, Abi1, Hnmt, Gm37139, Arrdc1, Dph7,
Ndor1, Tmem203, Tprn, Uap1l1, C8g, Fbxw5, Traf2, Agpat2, Brd3os, Dync2i2, Pkn3, Dolpp1, Exosc2, Abl1, Gm13427, LOC139307843, Uck1, Gm37169, Tor2a, Zbtb43, Mapkap1, Fbxw2, Stom, Rc3h2, Mir5128,
ENSMUSG00000085201, Wdr38, ENSMUSG00000085755, Gm16523, Scai, Gm13504, Acvr2a, Nr4a2, Pkp4, ENSMUSG00000086603, Baz2b, Marchf7, Tank, Dpp4, Ifih1, Grb14, B3galt1, Abcb11, Ssb, Hat1, Cdca7, Sp3, Gpr155, ENSMUSG00000087176, Atf2,
Gm28230, Hoxd4, Mtx2, Ift70a1, Itgav, Ctnnd1, Btbd18, Ssrp1, P2rx3, Ptpmt1, ENSMUSG00000091037, ENSMUSG00000082108, Acp2, ENSMUSG00000086206, Arhgap1, Zfp408, Ambra1, Creb3l1, Ext2, ENSMUSG00000075020, Ttc17, Api5, Apip, Pdhx, Depdc7,
Prrg4, Elp4, Immp1l, Dnajc24, ENSMUSG00000074981, Lin7c, Nop10, Emc4, Katnbl1, ENSMUSG00000087106, Cdin1, Gm13977, Fam98b, Bub1b, Knstrn, Ccdc32, Knl1, Chp1, Exd1, Ndufaf1, Mapkbp1, Tmem87a, Ganc, Tmem62, ENSMUSG00000105465,
Ccndbp1, Tubgcp4, Zscan29, Ctdspl2, Mageb3, Slc30a4, Bloc1s6, Bloc1s6os, Myef2, Cep152, Shc4, Eid1, Cops2, Galk2, Gabpb1, ENSMUSG00000098024, Usp50, Nphp1, Mertk, Zc3h8, Ckap2l, Gm14023, Snord110, Idh3b, Mrps26,
4930473A02Rik, Atrn, ENSMUSG00000085566, Hao1, Plcb1, Jag1, Ndufaf5, Esf1, Crnkl1, Cfap61, Ralgapa2, Foxa2, Nxt1, Cst3, Gins1, Fkbp1a, ENSMUSG00000087433, Rbck1, Trib3, Sox12, Pdrg1, Dnmt3b, ENSMUSG00000079000, Cbfa2t2, Zfp341,
ENSMUSG00000097602, Eif2s2, ENSMUSG00000109877, Pigu, Mir695, Edem2, Uqcc1, 5430405H02Rik, Ndrg3, Manbal, Blcap, Snhg17, Actr5, Plcg1, Srsf6, Fitm2, ENSMUSG00000053353, Ttpal, Tomm34, Snx21, Ncoa5, Gm14437, Ncoa3, Gm11464, Ddx27,
Znfx1, Zfas1, Gm25878, ENSMUSG00000098430, Rnf114, Spata2, Ube2v1, ENSMUSG00000085411, Pard6b, Aurka, Cstf1, ENSMUSG00000087382, Pck1, Vapb, Nelfcd, Atp5f1e, Prelid3b, Gm14403, Cables2, Ogfr, Gid8, Dido1, Rtel1, Zgpat, Arfrp1,
Zbtb46, Uckl1, Zfhx4, Tpd52, Fabp5, Slc10a5, Gm38303, Dnajc5b, ENSMUSG00000048106, Tbl1xr1, Mynn, Skil, Zfp639, Mfn1, Gm29135, Zfp267, Gm43255, Exosc9, Spry1, Gm42922, Gm5148, Platr4, ENSMUSG00000103843, Slc7a11, 4930577N17Rik,
Foxo1, Gm20402, Nhlrc3, Proser1, Supt20, Rfxap, Wwtr1, Aadac, Gmps, Mir8120, Gfm1, ENSMUSG00000103718, Kpna4, Gm23484, Gm37784, Map9, Tlr2, Tmem154, Glt28d2, Gm37240, ENSMUSG00000106508, Lrba, Cd1d2, Ntrk1, Mrpl24,
Mettl25b, Isg20l2, Sema4a, Lmna, Clk2, Slc50a1, Flad1, Cks1b, Shc1, Adar, Hax1, Gm19710, Tpm3, Dennd4b, Gatad2b, ENSMUSG00000105350, Ints3, Snapin, S100a16, ENSMUSG00000105708, Rorc, Mrpl9, Oaz3, Tuft1, ENSMUSG00000085250,
Selenbp1, Pi4kb, Psmd4, Cdc42se1, Mllt11, Cers2, ENSMUSG00000093424, Aph1a, Sf3b4, ENSMUSG00000097204, H3c13, Pdzk1, Cd160, Gm43073, Gm43075, Notch2, Man1a2, Trim45, Ttf2, Hipk1, Dclre1b, Ap4b1, Gm43064, Cttnbp2nl, Lamtor5,
Gstm2, Gstm4, Atxn7l2, Prpf38b, Dph5, A930005H10Rik, Dbt, 1700061I17Rik, Snx7, Rwdd3, A530020G20Rik, F3, Gm43823, Bcar3, Gm43568, Elovl6, Gm35986, Casp6, Etnppl, Cyp2u1, ENSMUSG00000097761, Ppa2, Gm43254, Cisd2, Ppp3ca,
Metap1, Gm43724, Rap1gds1, Gm15540, Gm43445, Lmo4, Syde2, Prkacb, Adgrl2, Gm43573, Ptgfr, Zzz3, Gm26456, Tmem68, Tgs1, Rps20, Gm24016, Plag1, Chchd7, Gm37386, Cfap418, ENSMUSG00000106355, Ndufaf6, Ints8, ENSMUSG00000086103,
Tmem67, Mir6400, Decr1, Tstd3, Pnisr, Coq3, Ndufaf4, Manea, Slc35a1, Ifnk, ENSMUSG00000094959, ENSMUSG00000095871, Mir5123, B4galt1, Ubap1, Fam219a, Dnai1, Gba2, Rgp1, Rnf38, ENSMUSG00000088892, Tdrd7, Nr4a3, Erp44, Invs,
Acnat2, Acnat1, Baat, Rnf20, Smc2, Smc2os, Elp1, Abitram, ENSMUSG00000085654, Lpar1, Ecpas, Susd1, Ptbp3, ENSMUSG00000046145, Hsdl2, Mup21, Wdr31, Hdhd3, Orm3, Atp6v1g1, Cdk5rap2, Dmac1, Rraga, Haus6, Dennd4c,
Acer2, Mir31, Cdkn2b, ENSMUSG00000085710, Atg4c, Lepr, Mier1, Dnai4, Slc35d1, C8a, Gm12731, Pcsk9, Lrrc42, Ift25, Tut4, Zfyve9, Osbpl9, Cdkn2c, Mob3c, Faah, Lrrc41, Uqcrh, ENSMUSG00000028698, Gpbp1l1, Ccdc17,
C530005A16Rik, Nasp, Eif2b3, Rps8, Gm26330, Snord55, Kif2c, ENSMUSG00000095676, ENSMUSG00000094405, Dmap1, St3gal3, Kdm4a, Cdc20, Ebna1bp2, Cfap57, Zfp691, Ppcs, Zmynd12, Trit1, Ppie, Pabpc4, Sf3a3, Inpp5b, Gm12915, Mtf1,
Gnl2, Mrps15, Lsm10, Adprs, Zmym4, Zmym1, Yars1, S100pbp, Tmem234, Eif3i, Iqcc, Pum1, Snord85, Ptpru, Gmeb1, Rcc1, Eya3, Gpr3, Map3k6, Slc9a1, Mir5122, Tent5b, Gpn2, Cnksr1, Paqr7,
Aunip, Gm12991, Stpg1, Srsf10, Pnrc2, Fuca1, Pithd1, Ddost, Pink1, ENSMUSG00000098364, Mrto4, Emc1, Iffo2, Aldh4a1, Necap2, ENSMUSG00000085395, Slc25a34, Agmat, Efhd2, Dhrs3, Tnfrsf1b, Plod1, Mtor, Masp2, Kif1b,
Ctnnbip1, Gm24381, Spsb1, Eno1, Rere, Gm13091, Per3, Dnajc11, Klhl21, Acot7, Icmt, Dffb, Cep104, Prxl2b, Pank4, Faap20, Prkcz, Mrpl20, Aurkaip1, Ints11, Cptp, 9430015G10Rik, Agrn, Krit1, Ankib1,
Sri, Gm15730, Psmc2, Dnajc2, Gm42509, Srpk2, ENSMUSG00000105987, Pus7, Tomm7, ENSMUSG00000095205, Xrcc2, Actr3b, Rnf32, Lmbr1, ENSMUSG00000097561, Nom1, Ube3c, Slc30a3, Nrbp1, Gm9970, Fndc4, Zfp512, ENSMUSG00000106950, Gpn1, ENSMUSG00000107142,
Yes1, ENSMUSG00000107277, Pisd, Ywhah, ENSMUSG00000081618, Spon2, Ctbp1, Maea, Tnip2, Sh3bp2, Add1, Mir7036b, Hgfac, Acox3, Bloc1s4, Gm43701, Mrfap1, Tmem128, Slc2a9, Wdr1, Bod1l, Gm7854, Gm42983, Ncapg, 1600023N17Rik,
ENSMUSG00000029089, Adgra3, Gm42460, Sepsecs, Pi4k2b, Stim2, Rfc1, Klb, Dcun1d4, Polr2b, Noa1, Ythdc1, Ugt2b1, Gm9958, Ankrd17, Gm43449, G3bp2, Naaa, ENSMUSG00000060183, Sowahb, 2010109A12Rik, Ccni, Cnot6l, Antxr2, Hnrnpd,
2310034O05Rik, 5430416N02Rik, ENSMUSG00000098711, ENSMUSG00000098793, Gm42690, Abraxas1, Gm43514, ENSMUSG00000087611, ENSMUSG00000105097, 9430085M18Rik, Hsd17b13, Zfp326, Gm32921, Zfp644, Rpl5, Mtf2, Fgfrl1, Gm35315, Zfp605, Fbrsl1, Gm42596, Pus1, Gm43119, Crybb3, ENSMUSG00000104576,
Gm43094, Sart3, Iscu, Tchp, Oasl1, Gm13822, Hnf1aos2, Hnf1a, Acads, Unc119b, Coq5, Dynll1, ENSMUSG00000086368, ENSMUSG00000086849, Bicdl1, Prkab1, ENSMUSG00000086945, Taok3, Gm15727, Fbxw8, Gm10390, Sds, Trafd1, Gm42020, Acad10,
Brap, Gm43571, Sh2b3, Pheta1, ENSMUSG00000104719, Pptc7, Gm15842, Atp2a2, Rnf34, Orai1, ENSMUSG00000106555, 4932422M17Rik, Gm43409, Gm42651, Kntc1, Rsrc2, Denr, Gm42425, Rilpl2, Gtf2h3, Eif2b1, Ubc, Gm10382, Dhx37, Gm43752,
Slc15a4, Gm43474, Stx2, Sfswap, ENSMUSG00000104873, Mrps17, Nupr2, Tpst1, Kctd7, Mir7034, Polr2j, Lrwd1, Alkbh4, 4933404O12Rik, Srrt, Agfg2, Spacdr, Cyp3a13, Zscan21, Mblac1, ENSMUSG00000089783, Gm43645, Trappc14, 6330418K02Rik, Gpc2,
Stag3, Gm43720, Zfp157, Micall2, Fbxl18, Spdye4b, Rbak, Zdhhc4, ENSMUSG00000089889, Daglb, Rac1, Fam220a, Smim10l3, Ccz1, Tecpr1, Gm43267, Bri3, Trrap, Arpc1b, Ptcd1, Cpsf4, ENSMUSG00000104895, Rnf6, Gm15739, Mtif3,
Pan3, Pomp, Slc46a3, Ubl3, 2210417A02Rik, Gm15411, Gm43332, N4bp2l2, Pds5b, ENSMUSG00000107387, Rfc3, Pon2, Gm27018, ENSMUSG00000097669, Sdhaf3, Gm26774, C1galt1, Mios, Glcci1, Ica1, Samtor, Foxp2, Tfec, Met, Lsm8,
ENSMUSG00000106874, Cped1, Aass, Cadps2, Wasl, Gm22267, Rbm28, Tspan33, Nrf1, Zc3hc1, Copg2, ENSMUSG00000085321, 2210408F21Rik, Bpgm, Wdr91, Nup205, Stmp1, Mtpn, Ift56, Gm23010, Kdm7a, Gm49041, Mkrn1, Gm10244, Agk,
Casp2, Arhgef5, Gm44731, Tpk1, Rny3, Zfp398, Krabd3, Gm16630, Zfp775, Snx10, Wipf3, Plekha8, Mturn, Gm28402, Gars1, Lsm5, Fkbp9, ENSMUSG00000108260, Vmn1r4, Abcg2, Tigd2, Gprin3, Gm25260, Gadd45a, E230016M11Rik,
Rpia, Chmp3, ENSMUSG00000107406, Mrpl35, Polr1a, Ptcd3, Gm29438, Vamp8, Retsat, Elmod3, Dnah6, ENSMUSG00000107440, Eva1a, Pcgf1, Ino80b, Rtkn, Mthfd2, Gm43890, Mob1a, Tex261, Gm44127, Exoc6b, Sfxn5, Nat8f5, Nat8f6,
Nat8b-ps, Pcyox1, Gm28719, Cnbp, ENSMUSG00000107798, Hmces, Gm26636, Gm44170, Kbtbd12, Txnrd3, Chst13, Hdac11, Gm45218, ENSMUSG00000108574, Slc25a26, Tmf1, Ppp4r2, Setmar, Rpl36-ps12, Bhlhe40, 0610040F04Rik, Lmcd1, Thumpd3, Gm43868, Tada3,
Arpc4, Rpusd3, Jagn1, Vhl, Irak2, Gm43912, Pparg, Gm44079, Raf1, ENSMUSG00000107994, Efcab12, Zfp637, Csgalnact2, Ankrd26, Adipor2, Gm16199, Hdhd5, Cecr2, Bid, Usp18, Slc6a13, Mug1, Mug7-ps, Aicda, Pex5,
Mlf2, ENSMUSG00000107761, Mrpl51, Ncapd2, ENSMUSG00000030337, Plekhg6, Rad51ap1, Ferry3, Foxm1, Rhno1, Pzp2, ENSMUSG00000030363, Clec2h, ENSMUSG00000107946, Clec2d, Etv6, Gm43984, Borcs5, Plbd1, Dera, Mgst1, Gys2, Gm7457, Rassf8, Bhlhe41,
Itpr2, Fgfr1op2, Ints13, Stk38l, Bmal2, Ppfibp1, ENSMUSG00000085355, Etfbkmt, Mir295, Mir294, Mir291b, Mir293, Nlrp12, Ndufa3, Leng9, Tmem238, Zfp784, Epn1, Gm45069, Zfp954, Gm44697, Zscan18, Zfp329, Zfp128, Gm26325,
1810019N24Rik, Zfp324, Slc27a5, Zbtb45, Trim28, Ube2m, Mzf1, Sult2a8, Kptn, Tmem160, Ppp5c, Foxa3, Sympk, Vasp, Gm44698, Ppp1r13l, Ercc2, Ppp1r37, Gemin7, Zfp180, Zfp235, Zfp109, Pinlyp, Phldb3, ENSMUSG00000108523,
Erf, Megf8, B9d2, Gm50480, Egln2, Itpkc, Prx, ENSMUSG00000087371, Gm44710, Paf1, Med29, Ech1, Fam98c, ENSMUSG00000099098, Zfp84, Zfp420, Zfp27, Mir7668, Zfp383, Zfp74, ENSMUSG00000063623, Zfp568, Cox7a1, Tbcb, Polr2i,
E130208F15Rik, Lin37, Cox6b1, Tmem147, Tmem147os, Ffar2, Gm17077, ENSMUSG00000097750, Lsr, Fam187b, Gramd1a, Gpi1, Lsm14a, ENSMUSG00000108732, Kctd15, Cebpg, ENSMUSG00000108333, Gpatch1, Rhpn2, Cep89, Faap24, Nudt19, ENSMUSG00000097509, Pop4, Gm28453,
Gm44992, Etfb, Etfbl, Gm7238, Nr1h2, Kcnc3, ENSMUSG00000109491, Med25, Fuz, Nosip, Prrg2, Slc6a21, Ftl1, ENSMUSG00000110350, Nucb1, Fgf21, Lmtk3, Saa1, Saa2, ENSMUSG00000087298, Zdhhc13, Gas2, Tubgcp5, Ube3a, E030018B13Rik,
Tjp1, Pcsk6, Gm20684, Asb7, Lins1, Fam169b, Gm44946, ENSMUSG00000109021, Chd2, Klhl25, Mrps11, Mrpl46, Det1, ENSMUSG00000108791, Mfge8, Gm44639, Ticrr, Anpep, Arpin, Sema4b, Ttll13, Gm44851, Blm, Rps17, Whamm,
Ramac, Gm45845, Efl1, Saxo2, Abhd17c, ENSMUSG00000097016, Fah, Gm44751, Tmem135, Gm44995, Gm44996, Fzd4, Hikeshi, Eed, E230029C05Rik, Crebzf, Ccdc90b, Usp35, Kctd21, Thrsp, Pak1, Neu3, Gm18959, Ucp2, Plekhb1,
Fchsd2, Stard10, Rhog, Trim12c, Trim30d, Taf10, Dennd5a, Gm23100, Sbf2, Rnf141, Eif4g2, Usp47, Btbd10, Far1, Snord14a, Rps13, Gm44777, Pik3c2a, ENSMUSG00000108461, Arl6ip1, Tmc7, Ccp110, Knop1, Iqck, Acsm1,
Uqcrc2, Gm45112, Mosmo, ENSMUSG00000097343, Ndufab1, Kdm8, Nsmce1, Il4ra, Eif3c, Gm25579, Sult1a1, ENSMUSG00000082922, Ypel3, ENSMUSG00000055323, Aldoa, Kctd13, Cdipt, Cdiptos, Zfp553, Zfp768, Zfp688, Zfp689, B130055M24Rik, Phkg2, Gm28198,
Rnf40, Cfap119, Bcl7c, Mir762, Ctf1, Wdr11, Gm44647, Nsmce4a, Htra1, Bub3, Abraxas2, Edrf1, Mgmt, Fuom, Echs1, Mtg1, Sirt3, Psmd13, Ptdss2, Hras, Lrrc56, Cd151, Gm10575, Tollip, Mob2,
Nadsyn1, Cttn, Gm14376, LTO1, Bc1, Gm16180, Trappc5, Gm45231, Snapc2, Zfp958, Arglu1, Mir7654, 4833411C07Rik, ENSMUSG00000109291, Irs2, ENSMUSG00000109029, ENSMUSG00000110245, Tubgcp3, 4931415C17Rik, Gm15348, Gm15353, F7, F10, Champ1, Coprs,
Gm10060, Gm21769, 2610005L07Rik, Nek5, Polb, Ikbkb, Gins4, Gm30692, Adam9, Tm2d2, ENSMUSG00000084543, Ddhd2, Gm17484, Plpbp, ENSMUSG00000091154, Got1l1, Gm26978, Dctn6, Gm29243, Dusp4, ENSMUSG00000109773, Eri1, AI429214, Slc7a2, B430010I23Rik,
Mtus1, Frg1, Mtnr1a, F11, Lrp2bp, Ankrd37, Gm45255, Irf2, Gm16675, Rwdd4a, Trappc11, Gm45576, Hpgd, Galnt7, ENSMUSG00000110289, Cbr4, Palld, Naf1, Psd3, Zfp930, Gm25661, Zfp866, Gm20422, Ndufa13, Tssk6,
Yjefn3, Tm6sf2, Klhl26, Ell, Isyna1, Pgpep1, Arrdc2, Nr2f6, Gtpbp3, Pgls, Unc13a, Jak3, Zfp882, Tpm4, Klf2, Gm45903, Tmem184c, Lsm6, Mmaa, ENSMUSG00000097174, Smarca5, Elmod2, Scoc, Gm45823, Tecr,
Mir8111, Brme1, Cc2d1a, Ier2, Farsa, Syce2, Fbxw9, A230103J11Rik, 4921524J17Rik, 1700051O22Rik, Gpt2, Itfg1, Phkb, N4bp1, Sall1, Chd9, Gm45643, Gm45427, Gm45290, Crnde, Ces1b, Ces1c, Bbs2, Gm15889, Pllp,
Polr2c, Gm31036, Usb1, Zfp319, Tk2, Ciao2b, Ces2g, Ces3b, Hsf4, Elmo3, Cenpt, Slc12a4, Smpd3, Zfp90, Chtf8, Sntb2, Pdf, Cog8, Nip7, Cyb5b, Nfat5, Nob1, Zfhx3, Hp, Dhodh,
Atxn1l, Zfp612, Cmtr2, Cog4, Sf3b3, Ddx19a, Pdpr, Mlkl, Znrf1, Bcar1, Kars1, Terf2ip, ENSMUSG00000110459, Mbtps1, Cotl1, Zdhhc7, A130014A01Rik, Cox4i1, Emc8, Gm27021, Gm17786, Zcchc14, Gm27030, ENSMUSG00000064642, Klhdc4,
ENSMUSG00000077421, ENSMUSG00000097812, Gm37497, Snai3, Spg7, Sult5a1, Spata2l, Vps9d1, Zfp276, Ccsap, Taf5l, Tsnax, Ntpcr, Coa6, Gm32856, Dcun1d5, Dync2h1, Birc3, Gm48142, Slc36a4, Zfp560, ENSMUSG00000110910, Zfp846, Cdc37, Keap1,
Atg4d, Cdkn2d, Dnm2, Tmed1, Carm1, Smarca4, Angptl8, Gm48478, Zfp599, Gm39307, Zfp810, Rp9, Dpy19l1, Gm47772, Eepd1, Aplp2, Prdm10, Nfrkb, St3gal4, 4930581F22Rik, Hspa8, D630033O11Rik, Ift46, Tmem25, Gm48702,
Ttc36, Ube4a, Mpzl2, Sidt2, Apoa1, Apoa4, Gm47544, Bud13, Cadm1, Pts, Gm47077, Bco2, Il18, Alg9, Ppp2r1b, Fdx1, Gm6981, Ddx10, Ube2q2, Fbxo22, Rcn2, ENSMUSG00000074284, Prmt2ip, Fam219b, ENSMUSG00000097445,
Ulk3, Edc3, Stoml1, Map2k5, Uchl4, Dis3l, Dennd4a, Ints14, Dpp8, ENSMUSG00000095738, Pdcd7, Mtfmt, Usp3, Aph1b, Rps27l, Tpm1, Bnip2, Gm28731, Gtf2a2, Gm47233, Sltm, Lipc, Polr2m, Pigb, Pigbos1,
Gm20649, Gclc, Gsta1, Slc17a5, Phip, Sh3bgrl2, Gm2109, Tent5a, Snx14, Zfp949, Gm38091, Gm22717, Dipk2a, ENSMUSG00000100825, Trpc1, Gk5, Atp1b3, Slc25a36, Faim, Armc8, Dbr1, Pccb, Inhca, Nudt16, Aste1,
Nek11, Pik3r4, ENSMUSG00000086296, Tex264, Hyal2, Gm9917, Gm38150, Rbm6, Apeh, Dag1, Nicn1, Impdh2, Prkar2a, Slc26a6, Dhx30, Kif9, Klhl18, Nradd, Nbeal2, Ccrl2, Gm36251, Clasp2, 4930520O04Rik, Cnot10, Dync1li1,
Cmtm6, Cmtm7, ENSMUSG00000088713, Wdr48, Gm2449, Csrnp1, Gm39460, Zfp445, Tmem42, Gm9856, Gm49323, Cdcp1, Limd1, ENSMUSG00000110834, 2010315B03Rik, Usp27x, Gm14379, Gpkow, Wdr45, Gm45208, Gripap1, Slc35a2, Hdac6, Suv39h1, Gm6787,
Ftsj1, 1810030O07Rik, Cask, Uba1, Araf, Steep1, Nkrf, Upf3b, Gria3, Xiap, Zdhhc9, Hprt1, Rbmx, Fmr1, ENSMUSG00000098736, Eola1, Mtm1, Vma21, Cetn2, Nsdhl, F8a, Bcap31, Abcd1, Mecp2, Atp6ap1,
Fam3a, G6pdx, Dkc1, F8, Fundc2, Mtcp1, Brcc3, Cmc4, Vbp1, Gm14764, Eif2s3x, Klhl15, Fam90a1b, Apoo, Pja1, Gjb1, Ogt, Ercc6l, Rps4x, Jpx, Gm14860, Slc16a2, Rlim, Pbdc1, Atrx

Transcription factor: Xbp1 (X-box binding protein 1)
